Amenorrhea
Homo sapiens, Harmonizome dataset CTD Gene-Disease Associations

Link: http://ctdbase.org/detail.go?type=disease&acc=MESH:D000568
Set type: disease
Association: gene-disease associations by manual literature curation
Measurement: association by literature curation

Genes (30):
CPB2 FSHB POR CYP17A1 PRL CYP19A1 ABCB1 DRD2 VCAM1 CYP3A4 LHB INS CAT PRLR SERPINE1 FAS BDNF F7 PROS1 C3 PROC SOD1 SERPINC1 PLG IGFBP3
CRP PLAT CYP2C19 STAT3 F2R
